Curated Gene Ontology annotations of one organism
Evidence codes: IDA direct assay; IPI physical interaction

protein binding (molecular function, GO:0005515)
- Q6Q7W5 (Cyclic beta (1,2) glucan succinyl transferase): enables, IPI with UniProtKB:Q2YQ73 PMID:25733613; enables, IPI with UniProtKB:Q2YNV7 PMID:25733613

membrane (cellular component, GO:0016020)
- Q6Q7W5: located in, IDA PMID:25733613

Organism: Brucella abortus
